Organism: Homo sapiens
Source: DSigDB
Evidence: text mining of abstracts

Genes named with it (1):
- GCDH (glutaryl-CoA dehydrogenase): PMID 21454630, 20732827, 21820344, 23623985, 23859237, 23218171

Compound: 3-HYDROXYGLUTARIC ACID
